CENP-A containing nucleosome
Drosophila melanogaster, Gene Ontology annotations

A form of nucleosome located only at the centromere, in which the histone H3 is replaced by the variant form CENP-A (sometimes known as CenH3).

Identifier: GO:0043505
Synonyms: CenH3 containing nucleosome; CENP-S-T-W-X; CNP-T-W-S-X complex
Parent terms: is a nucleosome; part of CENP-A containing chromatin
Aspect: cellular component
Evidence codes: IBA biological aspect of ancestor; IDA direct assay

Genes annotated directly (1):
- cid (centromere identifier): part of, IDA PMID:25562660; IBA
